GO term: regulation of angiotensin metabolic process
Species: Sus scrofa
Database: Gene Ontology annotations
Description: Any process that modulates the frequency, rate or extent of the chemical reactions and pathways involving angiotensin.
Identifier: GO:0060177
Synonyms: regulation of angiotensin metabolism
Parent terms: is a regulation of protein metabolic process
Aspect: biological process
Evidence codes: IEA electronic annotation

Genes annotated directly (1):
- ACE (angiotensin I converting enzyme): involved in, IEA
